PMC6547541-13059 2019 1713 MOESM2 ESM.xlsx-Deg DN-Unnamed 17
Homo sapiens, Enrichr library Rummagene signatures

Study: PMC6547541
Set type: gene sets mined from supplementary tables of open-access papers
Resource: https://rummagene.com/

Labelled down (82):
CILK1, E2F1, EIF2AK3, ELP1, EPO, ERF, EXOSC5, FGF10, FZD2, HAMP, HCFC1, HES6, HIF1A, HMG20B, HMGA1, HNRNPUL1, HSF1, INHA, INPPL1, IRF7, JUN, KDM4A, KLF6, MAP3K5, MAPK6,
MKNK2, MN1, MRTFA, MYBBP1A, MYBL2, NACC1, NFKBIB, NME1-NME2, NME2, NME2P1, NOS1, NOSTRIN, NPAS2, NUP85, OTUD7B, OTX1, PARP10, PIM1, PINK1, PIWIL2, PLA2G1B, POFUT1, POLD1, POLR2H, PPRC1,
PRDM16, PSMB10, PSMD3, RAF1, RBM39, RBPJ, RFX5, RPL39, RPLP0, RPLP0P6, RPS2, SALL2, SAMHD1, SHC1, SIRT6, SLC9A1, SMARCD1, SMARCD2, SRCAP, TACO1, TARBP2, TET3, TOB2, TRIB1, TRIM31,
UBXN2A, WDR77, ZBTB16, ZBTB7A, ZFHX3, ZMIZ2, ZNF598
